Disease: Meier-Gorlin syndrome 8
Species: Danio rerio
Database: Alliance of Genome Resources disease annotations
Description: A Meier-Gorlin syndrome that has material basis in compound heterozygous mutation in the MCM5 gene on chromosome 22q12.
Identifier: DOID:0080255
Synonyms: MCM5-RELATED CONDITION; MGORS8
Parent terms: is a autosomal recessive disease; is a Meier-Gorlin syndrome
Evidence codes: IEA electronic annotation

Associated genes (1):
- mcm5 (minichromosome maintenance complex component 5): implicated via orthology, IEA based on MCM5 (Hsa)
